Organism: Macaca mulatta
Source: Gene Ontology annotations
Aspect: biological process
Evidence codes: IEA electronic annotation

Genes annotated directly (2):
- CCNB1 (cyclin B1): involved in, IEA
- CDK1 (cyclin dependent kinase 1): involved in, IEA

GO term: positive regulation of mitochondrial ATP synthesis coupled electron transport
Any process that activates or increases the frequency, rate or extent of mitochondrial ATP synthesis coupled electron transport.
Identifier: GO:1905448
Synonyms: up regulation of mitochondrial ATP synthesis coupled electron transport; up-regulation of mitochondrial ATP synthesis coupled electron transport; upregulation of mitochondrial ATP synthesis coupled electron transport
Parent terms: is a positive regulation of metabolic process; is a regulation of mitochondrial ATP synthesis coupled electron transport
Regulates: positively regulates mitochondrial ATP synthesis coupled electron transport
